# ventromedial hypothalamic nucleus, right

Organism: Homo sapiens
Source: Harmonizome dataset Allen Brain Atlas Adult Human Brain Tissue Gene Expression Profiles
Set type: tissue
Association: gene-tissue associations by differential expression of gene across tissues
Measurement: gene expression by microarray

High expression (1642):
PIAS4, GHRH, CEP20, POMC, ZNF280A, HTATSF1, ZNF414, B4GALNT2, MBNL3, CALCR, TRMT5, CSAG3, TLR9, CNOT7, NR5A2, POLR2A, PRDM13, ISL1, CHUK, LOC100132147, COMP, PGR, CTAGE10P, ARPC3P3, OVOL3,
RD3, TFPI2, LOC554207, S100A3, TRIM6, CEACAM16, PDCD4, EIF1AY, EEF2KMT, ZNF449, SCGB3A1, SMARCA1, CABP2, ZFP90, GHR, CSNK1A1L, HNRNPKP3, DERL3, ZNF529, RUNX3, ZFR2, NPY5R, LOC100289060, XRCC6P5, SMARCAD1,
RMI1, NFU1, STMP1, GAL, SRSF2, RIPPLY1, DHH, NBDY, TBX10, CXXC4, NEXMIF, SPACA1, PTF1A, CDC50B, ZNF614, HMGN2P15, ZSCAN1, FNDC9, RTP5, MCUR1, MSMP, SMIM20, ZNF812P, SDCBP2, DNAJC9,
SOX3, SPMIP5, ZNG1F, CSTF3, LRRC61, GJD3, ARFIP1, ZCCHC18, EEF1A1P32, CAPNS2, LOC393078, BOD1, BOLA1, TBX3, LOC100128164, SIX6, MLNR, AGRP, GZMB, CSN1S1, CA3, PRDM12, SHISA5, PTGER1, IL13RA1,
MOV10, ECEL1, SNHG28, GABRQ, YAE1, SNRPEP4, MSANTD1, LCMT2, TBXT, SSU72P1, RAX, FAM174A, H3C12, TPT1P13, CCT6A2P, NFIL3, ZNF114, MMGT1, SCO2, LOC100287525, RWDD2A, LOC286359, NANOS1, AIRE, TBCA,
OSTCP1, KCTD10, SLC30A6, CLDN12, KCNA5, ZNF43, SHISAL2A, TRIM49B, RBIS, GLOD4, LOC401242, CTRB1, SLC5A12, LOC643438, RWDD4, C17orf107, ZNF733P, EPCAM, DNAH14, VPREB1, SLC2A4RG, PNPLA4, C22orf42, TPT1P8, TREML1,
ZNF530, LOC100272217, SLC1A4, CRYBB3, LORICRIN, PTGER3, PTPN12, ZNF431, LOC392352, PEX11A, ZNF766, RAD17, OR2Z1, OR8J1, HMGB3P24, KRTAP2-4, JMJD1C-AS1, HNRNPCL1, ASIC3, PXDN, COMMD10, CCR10, RNF180, SERHL2, ELOF1,
MED7, ZNF737, GHSR, CYSLTR2, NDUFB4, SRP9, ALG1, SLC26A11, HGSNAT, PCSK1N, MAGED4B, MC3R, MRPL57, JRKL, SRI, GABRE, TBX19, PNPLA8, GSTA2, SLC4A1, LINC00847, SLC16A8, UBE2Q2P1, ZCCHC12, TRO,
ZNF85, MYL3, LUM, ANKRD33, FFAR1, LEPR, MDK, TRIM27, SET, RADX, ZNF626, C6orf15, SUMO3, ZNF66, EBPL, PGAM1P5, GPX2, NPY1R, CXCL2, FGF3, TYW3, RBM24, IGSF1, TPST1, GSTA5,
ABCA11P, OR2A1, ZNF962P, CAPZA2, LOC100128416, ZNHIT2, CYB5D2, KRTAP10-12, PRICKLE4, RPL26L1, LOC440934, LOC344382, TRIM23, RBM3, GREB1, FSTL3, PLPP5, LOC339059, ZNF117, SPIN4, ANXA7, AKR1B10P1, MIR7-3HG, ZNF420, KRTAP10-8,
NAGS, HMX3, CD7, GPR152, ASF1B, CNOT9, GPBAR1, C18ORF21, LAIR2, ERAS, LOC646517, LRCH2, PEX39, KRTAP2-3, NDUFS5P7, OR3A3, AANAT, RBP4, KCNJ5, HMGN2P46, NEU2, CDSN, ATP5PB, H4C16, RNF113B,
CEACAM20, SCARNA17, GORASP2, ZNF99, HMGB3P30, TMEM17, PSMA2, SELENOM, DBIL5P, IGFN1, TMEM263, ZNF675, RPL23AP7, WFDC12, ULBP1, ZNF479, CRACR2B, UTP15, ZNF726, GABARAPL2, RAET1K, NME4, WBP11P1, TCP1P3, MAMLD1,
LCE6A, BCL2L10, FAM8A1, LOC644794, CXCL5, THBS4, LOC644762, SLC25A45, RNPS1, LCE3A, TMEM222, APOBEC3F, NEURL2, ACTL10, TTC36, DUOXA2, XK, TSEN34, XCR1, GNG10, OTP, MRPS18C, BTF3, CLCN1, MAGEL2,
TNFRSF8, ZNF829, ACTA1, VMO1, NPY, SRP19, PLAC4, DYRK1B, TIMM10B, MYCN, PP14571, ASH1L-AS1, DGUOK, CACUL1, PHGR1, RNLS, ATP5PDP3, CPN1, SCN9A, GABRG3, SPIN2B, DNAJC19, ZC3HAV1L, CFC1, LOC643387,
ZNF10, RIPK4, MAP10, SOX21, RNF32-DT, DMRTC1, MYF6, USP27X-DT, MARCHF1, COLCA1, PSORS1C2, ISYNA1, ASCL5, DIRAS3, KRTAP1-3, ZNF648, SETP10, TMEM14EP, FBXL19-AS1, GSTA1, ZNF730, PRR15, ZNF735, RARA, ZACN,
LINC00852, LOC100289290, CIMAP1D, H4C2, KCNK7, GNRH2, DNAJA1, GRP, GPR15LG, TIGD1, PSMB2, PIGF, CCPG1, BARX1, SMIM22, ATP5F1EP2, SEMG2, CCL24, PDCD10, FLJ43681, LOC729839, REEP6, S1PR2, GPR25, KRTAP6-1,
DHDH, GTPBP3, THUMPD1, LCE1A, WDR83OS, NIPSNAP3B, MAPK1IP1L, ZBTB33, ZNF714, TSPYL3, EEF1AKMT1, ZNF416, KRABD5, ZNF33B, TP53AIP1, ARF4, TM2D3, LOC100287852, TARM1, FBRSL1, NLRC5, PLSCR5, BPIFB2, KRTAP10-11, SCFD1,
LOC646999, FUBP1, OTOGL, F9, ZNF225, ATP8B3, POR, OR6T1, ZBTB12, SLC25A14, ARHGAP36, RNF216P1, GPX4, H6PD, RFX1, EGFEM1P, VGF, LOC730110, CSKMT, PLP2, RNF139, IMPACT, CCT6A, TXLNG, C11orf71,
ZNF56P, TRDN, PEX3, COL22A1, MBOAT7, LYPD2, ZNF597, NDN, TXNDC9, PCBD1, BRD3OS, SPEM1, LRG1, FBP1, CREBL2, NHLRC2, RBM43, ZNG1A, KRTAP17-1, NUDT9, RHBDD3, SST, NMBR, FNDC10, ZDHHC4,
SIX3, FAM86B3P, GGNBP1, AVPR2, PABPC4L, HS3ST3A1, RPF2, TATDN2, SCO1, FAM133A, LOC100130987, ARPC3, ANKRD44, WNT4, SMCR5, FAM120AOS, ZNF550, VWA5A, HAX1, DLK1, LINC00977, HERC5, RPA3, LOC390282, GIP,
GNAS, ZSCAN2, ZNF155, LOC650157, MARVELD3, CYP2D6, TSPAN19, EVX1, ECI2, TMEM175, TCL6, LOC100131532, SBK2, HSPA6, SPATA2L, H3C6, ZMYM2, NSUN7, LOC400099, LCE2D, MGP, CUL4B, LINC00957, ADARB2-AS1, FRA10AC1,
TMEM114, PSMB11, HMGCLL1, LOC389033, LPAR2, ZNF75D, TTC19, RRP36, KLHL15, ENTPD2, FUT3, RTL8C, AQP2, SPIN2A, MED28, APOL4, EXOC3-AS1, TMEM151B, C2orf81, CCDC186, PPIL4, TENT5A, FGFBP3, GSTA3, BEX1,
FKBP11, CC2D2B, THEM6, PYGO2, WIF1, HSPB9, SSTR3, C11orf16, SLC29A4, LOC728739, ZNF253, HMX2, RPL17P50, ZNF233, ASB16-AS1, ZNF613, ADGRG5, DNAAF4, LPAR5, NGB, COX11, TBKBP1, MUC3A, FNDC3A, GHDC,
OR10H2, RAB18, CDHR2, RSL24D1P11, TMCO4, INTS5, ACOT9, KRT81, H3-4, BET1, NACA4P, FMO2, ABCA10, SDF2, PRRG4, HAP1, NEUROG3, MTARC1, UBE2S, ATP1A1-AS1, ORMDL1, LGALS7B, RAB2B, GAS8-AS1, CRELD2,
MAFG-AS1, GBP5, KLHDC8B, CENPS, CR2, THAP5, ADAM8, CWC27, EMC7, ELAC1, NOP10, LOC150519, PPP2R3C, KRTAP23-1, LOC100128364, PRKACG, CCDC74B, PRSS53, ZFP41, LIG4, POGLUT3, ST8SIA2, FAM117B, CD27, ZCRB1,
SNRPC, UNC119B, NOP56P2, SELENOF, GSPT2, EXOC3L2, LRRC74BNL, CITED1, C1DP3, POLI, CALY, USP27X, KLHL33, LINC02913, ZBTB11-AS1, APEX2, LOC341378, THNSL2, GALNT16, CDK3, CRCT1, CFAP65, SHANK2-AS3, ZNF275, LOC728613,
ADH5, DCUN1D4, LMAN1, ANKRD7, CGB2, CXCR3, FLJ38379, SPMIP8, TSHB, ZNF595, EPB41L4A-AS2, TMEM196, CMC1, LGALS7, ATP7A, PPCS, HENMT1, LOC100286895, RTCB, GATA6, ZC2HC1A, ENDOG, PGAM4, WFDC10A, NUDT12,
CIRSR, ADRB3, OR7G2, ABCD1, ZNF579, SPRR2G, PPP1R3C, ZNF227, DEUP1, GRHL3, ZNF141, CFAP36, ZNF486, CENPC, ZNF132, SMCR8, NPR1, NHLH2, DHRS2, IFI6, DEFB118, CNGB1, MCTP2, AP3M2, ADAMTS7,
FLYWCH2, ZNF2, C8orf88, PLSCR1, BEST4, NUP37, ADGRD2, TRAPPC4, DRAM1, PEMT, FNDC11, TEX26, KRTAP10-2, MUC4, C11orf42, PANX1, IFNL3, LRCH4, SYPL2, CPA4, YME1L1, RBM12B-AS1, TAF9, TMEM106C, DEMA1,
RRAGA, WASHC3, SERPINA3, MGC34800, SCML4, GLRA2, SNRPG, PDCD4-AS1, CYP17A1, IQCK, NUDT7, NIPSNAP2, LOC375196, SIVA1, TLE6, CRISPLD1, B3GNT1, GCH1, HCN3, PARP10, LOC100418883, PTGFR, KRTAP10-9, ECRG4, LTBP2,
USP51, CSF3R, RAB5A, LOC440570, GPR142, RAB33B, PRR34, ZDHHC17, CFAP91, METTL5, SBDSP1, GNG8, RAMP2, ABI3BP, NR0B1, DCAKD, DAP3, NME3, TEX56P, PEX19, MAGED1, CELSR3, MTFMT, MFAP4, NPY2R,
CACNA1B, ZNF569, SLC22A17, DNAJC25-GNG10, LINC00475, ZC4H2, SMR3A, TMEM106B, METAP2, LOC100289143, B3GNT7, H2AC1, SLC22A1, IL18R1, ACOX2, C14orf119, SCARF2, DIABLO, NXNL2, PLD3, POLR1F, ZNF518B, STRAP, TMEM231, CD3E,
ROR2, LOC442293, DKKL1, APOA4, FBXL13, SPATA24, RXYLT1, HLA-K, ZBTB7C-AS2, AZI2, RAPSN, FAM86B1, RUBCNL, IGSF5, AMN, FBRS, ZNF283, KDELR1, SSR4, COX6A2, TRAPPC14, SMIM15, ANKRD54, RTP4, SRY,
H4C4, EFCAB12, ASB16, MESD, NPB, TAS2R9, ERO1A, SNX19, NUPR2, C22orf23, PDGFC, TAF10, KISS1R, MSLN, TTLL3, PCNP, TMEM239, LOC124685, FAM43B, GCSH, UBE2DNL, TMEM278, TRPC1, SLC30A9, SNX2,
RFNG, RDH14, HAT1, CSTF1, RPP38-DT, DND1, GSTM2, SLC2A3, SARNP, LTA, NKX2-5, CSNK1G3, MT1M, TMEM82, RAB11FIP1, SULT1C2, ALG5, CLN5, TUSC3, OR2M3, CD38, CCDC74A, KRTAP4-12, PIGK, LOC100289361,
GBP3, SAXO6, SAMD13, ZNF665, MAD2L1BP, BMS1P4, SPATA31J1, TEDAR, SP7, PTS, BSCL2, SNX33, LEFTY1, COX8C, OR5H1, SLC41A2, GH2, RAN, TTC8, GPRASP2, SDHAF4, CYP4F2, EOLA1-DT, RPL24, TMEM191B,
TRAM1L1, DYNC2I2, HOXB-AS3, B3GALNT1, NCF4, NYX, IL9R, SH2D3A, NOP58, GOLM2, MRPL40, ANKRD40CL, SYTL4, LIPT2, ZNF362, ZNF542P, ZNF287, CCNDBP1, ASB4, SPINT2, NPBWR1, NUP62CL, NUDT11, PSME2, SCGB2B2,
HSBP1, SCN3A, LYPD3, CCT5, IFT70A, NPW, TMEM234, KPLCE, FAM86C2P, NXF2, S1PR1, ZNF319, FBXO10, NKX2-3, PACRG, LINC00608, MPHOSPH6, KRTAP13-1, SHC2, B4GALT2, PLB1, HACD4, WDR3, RNASEK, KLK14,
LINC00304, SPAG6, CCDC177, LINC02897, TMEM105, N4BP2, PYY, PCSK4, PELO, FAM76A, BAIAP3, FBXL14, OR1F2P, EIF4A3, SRBD1, IFIT3, TTLL9, USP30-AS1, GOLM1, SEC63, SSTR5, TRPV6, PLSCR3, IFI35, COX16,
ZZZ3, MOS, KLRC1, KRTAP4-1, DOCK11, FDXACB1, TCTN1, POU2AF3, CCDC30, RPL23, RNGTT, NEBL-AS1, SERPINB1, PPP1R42, SOCS3, CCDC8, NSA2, TP53TG3, LCE3E, FGD1, MORN2, ZFPM1, CNFN, FAM201A, ZNF718,
GPHA2, GLT8D1, PYY2, ZNF214, PGAP1, PPP1R2B, ZBTB49, XIAP, SNTB1, NKX1-2, LTB4R, LOC494141, CFAP90, SERINC1, CALHM3, SLAMF9, ISCU, SMTNL2, IL13RA2, CETN2, PEG3, PRR23B, CSNK1A1P1, FAM86C1P, UBE2D2,
SOX1, OR2AG2, C1QTNF9B, GPR143, LOC728392, IFIT1, BUB3, FAR2P1, BTBD18, MYO7A, TSPAN6, ANKRD55, TIMM21, SPSB4, ZNF263, CTSLP6, HLA-DRB5, SLC5A2, ZNF826P, ARHGAP27P1, HTRA3, MIR1-1HG, SFN, GZMM, BAGE3,
MRPL20, RBAKDN, HDGFL1, GEMIN6, CLIP4, DNAJC24, LOC284009, TMEM72, KRT32, VGLL3, DKK4, KRTAP10-6, MDFIC, POFUT2, TMEM147, TRIM29, UMPS, LOC729887, TEX9, HNRNPK, AP5S1, TMEM40, TRAPPC13, FLJ36848, CCL5,
FGF2, ZSWIM8, INTS2, GABRA3, ZNF788P, KIFBP, SNU13, ELMOD2, GDF7, SPRYD7, UBE2T, ALDH9A1, PLXNC1, EPHX3, ATXN3, TRIM14, KLHDC7A, CD200, LINC01548, OR4D2, IFT22, IRF9, CCDC14, DCHS1, FZD5,
HCRT, ZNF205, PROC, PROS1, CFAP68, PRF1, LOC388692, VAX1, VKORC1, ZFP82, PDIA6, AGXT, CEBPE, ZNF667, ALKBH1, LSM8, RNMT, SHH, LCE1D, CCL2, PROKR1, MIR99AHG, CD300LD-AS1, OR5T3, ZNF805,
MYL5, NEUROG1, LBX2, GPR119, PABPC1L2B, SAMD9L, UBXN8, SLC49A4, PRDM11, BTN3A3, ZNF223, FCN3, ZNF277, PIH1D2, C10orf67, MYOZ2, UQCC5, PRR13, HERC6, FOLR2, BEX5, TMEM107, CITED4, SBDS, ODC1,
PSENEN, PAM, MYRF-AS1, ME1, VSIR, SEMA4B, ACVR1C, VSIG2, RPL36, BAALC-AS2, HMGB1P16, SEL1L, KRTAP5-10, SLAMF8, CKAP2, HCRTR1, COL6A3, TMEM95, KLHDC10, STX18, STRN3, FST, CRADD, NDOR1, ACTG1P4,
RARS1, TMEM52, NUTM2F, LOC100131294, HOXB13, PYROXD2, ATE1, KBTBD13, EMILIN1, TEAD1, LINC02694, PLTP, KAAG1, HSPA13, C16orf82, GGPS1, RNF114, CYB561, ZNF843, TRIM24, EIF4EBP1, LMF1, RPS10P7, SGCZ, RPP40,
TMEM134, LPA, C3orf38, WTAP, GJB3, FANK1, COMMD6, DIAPH3, MTM1, FAM219A, RANBP17, PTGDR, SAA1, KCNK15, PCOLCE2, ATMIN, RPL29P2, SMURF1, MRGPRD, RPLP0, UBAP1L, DNAJC10, TTPA, ZNF571, CIMIP7,
SAMTOR, NPHP1, MFSD2B, DDAH1, ATP13A5, ZNF674, HEBP1, CHMP5, NLRP6, EMP3, SHFL, H1-0, SPATA4, LY6G6C, LINC00467, GPR78, GSTP1, POTED, LOC401777, VARS1, LOC100132644, BPHL, C9orf163, TMEM248, CSTB,
SFRP4, SNX4, KMT2D, NDUFS5P2, DOCK7, LHFPL5, YIPF5, TXNL4A, LOC100133315, ZNF711, PAIP1, C9orf50, ADGRL3, SPCS1, SDHAF3, NUDT17, EAPP, SLC27A6, ODAD2, CDC123, DYNC2LI1, TMEM67, USP18, UBR1, IPMK,
CCDC181, STRA6, PERM1, CMTR2, TCP10L3, ZMYND10, GCK, PPT1, SLC25A36, C20orf144, MCRIP2, RTBDN, RTL8A, NEK11, ZNF813, PSMB1, OR2H1, CEPT1, BSND, PTPRCAP, UPK3A, ANOS1, PPBP, KRTAP20-2, TSPAN10,
SNRPB2, MYDGF, MMP28, MNX1-AS1, HIGD2A, TUBBP6, ZNF107, GSX1, SCG3, IFT70B, TOR3A, POTEI, CYP21A2, ZNF585A, EDNRB, H2AC7, UCN2, MGST1, SIMC1, SAXO2, LOC401176, C2CD4A, AQP8, SYT10, H2BC14,
PWWP3B, FABP5, BRI3, ZNF215, PRY2, CD3G, PLSCR4, MIR137HG, UGGT2, UBE2E2, COLEC10, CMSS1, NPM1P39, ACP3, ABCC4, SSB, KLHL34, DNAH7, ARHGAP6, CHI3L2, ZNF789, PAX7, URAD, ISCA2, TBATA,
SNX7, BTG3, DPEP3, MARVELD1, ZNF746, SFT2D3, OR6Q1, BMPR1B, LRRC42, ZNF93, ZNF728, KIF7, MRPL13, SENP1, PRKAR2A, EIF4E, GSTM3, ASPN, LOC155060, OR10C1, PDLIM5, FNDC3B, TNP2, ZFP37, PUM1,
FAM89A, CCDC90B, ZDHHC19, ZNF540, CFAP61, SCGB2A2, CIMIP2C, SLC5A10, PCK1, OR13C5, GIPR, VCY, EXOC8, TUFT1, PDLIM7, MPPED2, HMGA2, PLEKHG4B, UTS2, CD300A, PIANP, CT47A11, MBD3L3, OR8U9, SUSD1,
LANCL3, TOGARAM2, PITX3, RHOC, LENEP, SNX31, ARSK, PSMC1P4, ATRAID, LCA5L, LRRC36, HMGN5, TRMT112P6, LOC338667, PTK7, RLIMP3, PDE6H, TPH1, ELAPOR1, GPR15, PCMTD2, IFT74, SPATA31E1, GDF5, GPX3,
FERD3L, LNP1, AURKB, EFNB3, OR11A1, ZDBF2, GPRASP1, SMCO4, DRC1, EFEMP2, CSGALNACT2, MEA1, CPLANE2, EIF5B, SNRPCP2, SLC52A1, CD48, LCE3B, ULK4, CLRN2, RPS27L, LRRC9, HLA-DQB2, AKAP14, NXF5,
KRT3, PON2, PCDH11Y, ZNF610, HCFC2, IL27, SETSIP, TAF9B, ATP13A1, TMEM135, NXF3, OXT, ZFAS1, RAC2, HLA-DQA2, KRT15, OR2A9P, USP46-DT, CIMIP6, CCDC121, PRKG1, CCL22, TCEAL7, HLA-DRA, SLC4A4,
GATA1, INO80B, RGPD8, SLC49A3, RBP1, CABP5, KRTAP9-8, CYP2D7, AQP5, BMPR1A, HPGD, C11orf21, GALNT8, OR2W3, OR13C8, ALDOA, SF3B6, TM9SF4, ZNF623, DNAJB7, LOC729973, TCEAL9, AKR7A2, MUC6, LOC646050,
CIBAR1P2, TPM3P9, C6orf132, SEC11C, ZDHHC1, HSD3B7, NECTIN2, CDK7, ESD, ZC3HAV1, PUS3, DHRS3, HIF1A, KLK2, OR6C2, QNG1, ZNF512, CYBB, PHF6, GJA10, SNRPF, HOXD11, LEPROT, RPAP3, SLPI,
NMRAL1, MAP1S, KLB, HAAO, C1D, SPACA9, TAB2, GLTPD2, PABPC3, TFF2, AVP, FAM163A, CD72, CRB3, ANKRD50, NEK9, TMEM74B, LRRC15, TTC16, STAT1, GYPC, RGS22, C2CD4C, AIFM2, LOC100288788,
MAGEH1, DUT, OSCP1, FAM47C, DDAH2, MEIS3P1, OR2V2, AKIRIN1, VMAC, DNAH17, DHX40, HLA-J, MYH14, JUND, CFAP276, ENPP1, CSHL1, CDX1, FAIM2, ALPG, METTL4, DYNLT1, EIF3IP1, OR2T33, FBXL19,
IRX1, OR1D2, OR52W1, DNAI7, AGBL5, AQP10, ZAR1L, OR6X1, EEF1A1P9, MAS1L, TMEM208, ACTRT3, SOWAHC, ANKFN1, CORO1C, SLC22A13, CFAP206, SLC18A1, KNCN, SPRY1, LDHAL6A, UMAD1, GSTT2, DLEC1, COX7C,
RHPN1, CCDC112, KIRREL2, FBXW8, JADE3, PIGP, WDR35, LYRM2, TXNRD3, RCN1, PLEKHA3, TMEM216, DHRSX, ZNF780A, MALSU1, RABIF, CDS2, LINC00602, ZXDA, CASD1, CFAP300, STT3B, LOC100131785, PRB4, TCEAL5,
OR5A1, NANP, KLK9, CSF2RB, ITM2B, ARHGAP28, CCNQ, SERPINE2, NOTUM, TRIM47, RAB4A, VRTN, MSRB2, MYOG, ZAR1, NPAT, DDX60L
